# familial erythrocytosis 8

Organism: Rattus norvegicus
Source: Rat Genome Database disease ontology annotations
Evidence codes: ISO sequence orthology

A primary polycythemia characterized by erythrocytosis and in some cases hemolytic anemia that has material basis in homozygous or compound heterozygous mutation in the BPGM gene on chromosome 7q33.

Genes annotated directly (1):
- Bpgm (bisphosphoglycerate mutase): ISO from OMIM; ISO from ClinVar PMID:1421379; ISO PMID:1421379

Identifier: DOID:0111630
Synonyms: Bisphosphoglycerate Mutase Deficiency; BISPHOSPHOGLYCEROMUTASE DEFICIENCY; BPGM DEFICIENCY; DEFICIENCY OF BISPHOSPHOGLYCERATE MUTASE; diphosphoglycerate mutase deficiency of erythrocyte; DPGM deficiency
Parent terms: is a primary polycythemia; is a inherited metabolic disorder
